agammaglobulinemia 7
Danio rerio, Alliance of Genome Resources disease annotations

An agammaglobulinemia that has material basis in homozygous mutation in the PIK3R1 gene on chromosome 5q13.

Identifier: DOID:0081139
Synonyms: Agammaglobulinemia 7, Autosomal Recessive; AGAMMAGLOBULINEMIA, AUTOSOMAL RECESSIVE, DUE TO PIK3R1 DEFECT; AGM7
Parent terms: is a autosomal recessive disease; is a agammaglobulinemia
Evidence codes: IEA electronic annotation

Associated genes (1):
- pik3r1 (phosphoinositide-3-kinase, regulatory subunit 1 (alpha)): implicated via orthology, IEA based on PIK3R1 (Hsa)
